corneocyte development
Mus musculus, Gene Ontology annotations

The process whose specific outcome is the progression of the corneocyte over time, from its formation to the mature structure. A corneocyte is the last stage of development of a keratinocyte where the keratinocyte flattens, loses its nucleus and eventually delaminates from the epidermis.

Identifier: GO:0003335
Parent terms: is a cell development; part of keratinocyte development
Child terms with annotated genes: corneocyte desquamation (2)
Aspect: biological process
Evidence codes: IMP mutant phenotype

Genes annotated directly (2):
- Psap (prosaposin): acts upstream of or within, IMP PMID:24872419
- Dnase1l2 (deoxyribonuclease 1-like 2): acts upstream of or within, IMP PMID:21307874

Further genes annotated to more specific terms (2):
- Abca12 (ATP-binding cassette, sub-family A member 12)
- Cdsn (corneodesmosin)
